Transcription factor: AT2G03500 (part 2 of 4)
Species: Arabidopsis thaliana
Database: AGRIS AtRegNet

DAP-seq targets, PMID 27203113, continued:
AT2G19100, AT2G19120, AT2G19130, AT2G19160, AT2G19220, AT2G19260, AT2G19280, AT2G19340, AT2G19385, AT2G19390, AT2G19400, AT2G19420, AT2G19530, AT2G19572, AT2G19610, AT2G19650, AT2G19710, AT2G19780, AT2G19880, AT2G19940, AT2G20030, AT2G20050, AT2G20070, AT2G20080, AT2G20100,
AT2G20230, AT2G20250, AT2G20270, AT2G20330, AT2G20380, AT2G20460, AT2G20463, AT2G20480, AT2G20500, AT2G20560, AT2G20562, AT2G20590, AT2G20597, AT2G20605, AT2G20619, AT2G20670, AT2G20725, AT2G20760, AT2G20790, AT2G20816, AT2G20970, AT2G21130, AT2G21185, AT2G21190, AT2G21340,
AT2G21385, AT2G21390, AT2G21420, AT2G21440, AT2G21550, AT2G21640, AT2G21690, AT2G21840, AT2G21920, AT2G21930, AT2G22030, AT2G22050, AT2G22070, AT2G22080, AT2G22100, AT2G22120, AT2G22180, AT2G22200, AT2G22230, AT2G22335, AT2G22370, AT2G22425, AT2G22460, AT2G22590, AT2G22610,
AT2G22620, AT2G22660, AT2G22690, AT2G22730, AT2G22750, AT2G22760, AT2G22790, AT2G22802, AT2G22942, AT2G22960, AT2G23060, AT2G23160, AT2G23171, AT2G23200, AT2G23230, AT2G23270, AT2G23300, AT2G23360, AT2G23400, AT2G23450, AT2G23500, AT2G23520, AT2G23530, AT2G23700, AT2G23780,
AT2G23790, AT2G23808, AT2G23860, AT2G23870, AT2G23900, AT2G23945, AT2G23950, AT2G23970, AT2G23985, AT2G24020, AT2G24130, AT2G24140, AT2G24205, AT2G24240, AT2G24250, AT2G24280, AT2G24330, AT2G24360, AT2G24380, AT2G24530, AT2G24580, AT2G24600, AT2G24650, AT2G24660, AT2G24670,
AT2G24690, AT2G24696, AT2G24700, AT2G24735, AT2G24748, AT2G24750, AT2G24755, AT2G24830, AT2G24970, AT2G24990, AT2G25025, AT2G25052, AT2G25070, AT2G25120, AT2G25130, AT2G25150, AT2G25220, AT2G25270, AT2G25305, AT2G25320, AT2G25355, AT2G25360, AT2G25370, AT2G25480, AT2G25510,
AT2G25520, AT2G25550, AT2G25560, AT2G25565, AT2G25590, AT2G25610, AT2G25640, AT2G25650, AT2G25690, AT2G25697, AT2G25720, AT2G25770, AT2G25780, AT2G25790, AT2G25870, AT2G25950, AT2G25970, AT2G26030, AT2G26190, AT2G26695, AT2G26730, AT2G26790, AT2G26865, AT2G26920, AT2G26940,
AT2G27060, AT2G27080, AT2G27090, AT2G27130, AT2G27140, AT2G27160, AT2G27260, AT2G27340, AT2G27390, AT2G27480, AT2G27540, AT2G27590, AT2G27610, AT2G27630, AT2G27650, AT2G27700, AT2G27720, AT2G27980, AT2G28080, AT2G28085, AT2G28140, AT2G28150, AT2G28200, AT2G28280, AT2G28330,
AT2G28360, AT2G28430, AT2G28440, AT2G28480, AT2G28507, AT2G28570, AT2G28580, AT2G28620, AT2G28660, AT2G28680, AT2G28780, AT2G28810, AT2G28920, AT2G28970, AT2G28980, AT2G28990, AT2G29000, AT2G29020, AT2G29070, AT2G29150, AT2G29340, AT2G29510, AT2G29590, AT2G29610, AT2G29628,
AT2G29660, AT2G29670, AT2G29770, AT2G29810, AT2G29820, AT2G29830, AT2G29870, AT2G29910, AT2G29970, AT2G29995, AT2G30000, AT2G30020, AT2G30150, AT2G30320, AT2G30350, AT2G30380, AT2G30460, AT2G30530, AT2G30540, AT2G30560, AT2G30600, AT2G30630, AT2G30670, AT2G30690, AT2G30695,
AT2G30700, AT2G30710, AT2G30720, AT2G30730, AT2G30740, AT2G30760, AT2G30890, AT2G30940, AT2G30990, AT2G31005, AT2G31035, AT2G31080, AT2G31100, AT2G31210, AT2G31271, AT2G31290, AT2G31345, AT2G31370, AT2G31490, AT2G31520, AT2G31560, AT2G31625, AT2G31690, AT2G31725, AT2G31730,
AT2G31740, AT2G31820, AT2G31850, AT2G31860, AT2G31940, AT2G31945, AT2G31981, AT2G32050, AT2G32160, AT2G32235, AT2G32240, AT2G32280, AT2G32320, AT2G32350, AT2G32415, AT2G32470, AT2G32500, AT2G32640, AT2G32645, AT2G32710, AT2G32730, AT2G32750, AT2G32760, AT2G32840, AT2G32970,
AT2G33000, AT2G33010, AT2G33051, AT2G33090, AT2G33160, AT2G33170, AT2G33175, AT2G33180, AT2G33260, AT2G33350, AT2G33410, AT2G33420, AT2G33430, AT2G33550, AT2G33620, AT2G33630, AT2G33640, AT2G33710, AT2G33720, AT2G33760, AT2G33815, AT2G33845, AT2G33847, AT2G33960, AT2G34020,
AT2G34030, AT2G34123, AT2G34190, AT2G34280, AT2G34340, AT2G34357, AT2G34380, AT2G34540, AT2G34585, AT2G34620, AT2G34730, AT2G34740, AT2G34810, AT2G34990, AT2G35030, AT2G35050, AT2G35070, AT2G35170, AT2G35250, AT2G35290, AT2G35310, AT2G35360, AT2G35382, AT2G35490, AT2G35613,
AT2G35736, AT2G35738, AT2G35795, AT2G35810, AT2G35859, AT2G35880, AT2G35920, AT2G36053, AT2G36090, AT2G36145, AT2G36210, AT2G36240, AT2G36261, AT2G36355, AT2G36470, AT2G36500, AT2G36570, AT2G36600, AT2G36630, AT2G36690, AT2G36724, AT2G36730, AT2G36860, AT2G36885, AT2G36970,
AT2G37050, AT2G37070, AT2G37130, AT2G37190, AT2G37290, AT2G37362, AT2G37400, AT2G37420, AT2G37435, AT2G37660, AT2G37730, AT2G37830, AT2G37840, AT2G37880, AT2G37890, AT2G37960, AT2G38070, AT2G38160, AT2G38260, AT2G38365, AT2G38465, AT2G38500, AT2G38510, AT2G38590, AT2G38600,
AT2G38610, AT2G38646, AT2G38710, AT2G38740, AT2G38800, AT2G38820, AT2G38920, AT2G38980, AT2G38995, AT2G39040, AT2G39170, AT2G39210, AT2G39360, AT2G39490, AT2G39500, AT2G39518, AT2G39590, AT2G39620, AT2G39640, AT2G39710, AT2G39725, AT2G39750, AT2G39782, AT2G39805, AT2G39851,
AT2G39860, AT2G39960, AT2G39980, AT2G40050, AT2G40110, AT2G40120, AT2G40130, AT2G40200, AT2G40240, AT2G40260, AT2G40270, AT2G40290, AT2G40316, AT2G40350, AT2G40390, AT2G40400, AT2G40440, AT2G40460, AT2G40500, AT2G40520, AT2G40530, AT2G40680, AT2G40745, AT2G40820, AT2G40910,
AT2G40925, AT2G40990, AT2G41040, AT2G41050, AT2G41060, AT2G41130, AT2G41225, AT2G41231, AT2G41250, AT2G41270, AT2G41360, AT2G41415, AT2G41440, AT2G41451, AT2G41470, AT2G41550, AT2G41570, AT2G41590, AT2G41650, AT2G41710, AT2G41745, AT2G41770, AT2G41780, AT2G41790, AT2G41820,
AT2G41830, AT2G41835, AT2G41905, AT2G41920, AT2G41950, AT2G42150, AT2G42180, AT2G42320, AT2G42388, AT2G42390, AT2G42470, AT2G42490, AT2G42550, AT2G42640, AT2G42650, AT2G42660, AT2G42670, AT2G42690, AT2G42700, AT2G42710, AT2G42720, AT2G42780, AT2G42835, AT2G42885, AT2G42900,
AT2G42910, AT2G42990, AT2G43120, AT2G43140, AT2G43150, AT2G43160, AT2G43180, AT2G43240, AT2G43255, AT2G43261, AT2G43310, AT2G43371, AT2G43450, AT2G43500, AT2G43600, AT2G43630, AT2G43730, AT2G43740, AT2G43760, AT2G43795, AT2G43800, AT2G43850, AT2G43865, AT2G43871, AT2G43930,
AT2G43932, AT2G43960, AT2G44000, AT2G44060, AT2G44090, AT2G44130, AT2G44220, AT2G44240, AT2G44330, AT2G44430, AT2G44500, AT2G44530, AT2G44581, AT2G44700, AT2G44710, AT2G44735, AT2G44798, AT2G44800, AT2G44820, AT2G44830, AT2G44850, AT2G44860, AT2G44920, AT2G44970, AT2G45030,
AT2G45060, AT2G45135, AT2G45220, AT2G45230, AT2G45245, AT2G45340, AT2G45500, AT2G45540, AT2G45600, AT2G45610, AT2G45720, AT2G45750, AT2G45870, AT2G45910, AT2G45920, AT2G46050, AT2G46060, AT2G46140, AT2G46170, AT2G46220, AT2G46375, AT2G46380, AT2G46420, AT2G46490, AT2G46550,
AT2G46560, AT2G46640, AT2G46662, AT2G46670, AT2G46690, AT2G46787, AT2G46900, AT2G46910, AT2G46915, AT2G46930, AT2G47010, AT2G47090, AT2G47320, AT2G47340, AT2G47410, AT2G47560, AT2G47660, AT2G47690, AT2G47780, AT2G47820, AT2G47890, AT2G48020, AT2G48030, AT2G48090, AT3G01015,
AT3G01030, AT3G01130, AT3G01142, AT3G01175, AT3G01300, AT3G01310, AT3G01313, AT3G01360, AT3G01380, AT3G01472, AT3G01513, AT3G01572, AT3G01710, AT3G01740, AT3G01830, AT3G01961, AT3G02010, AT3G02100, AT3G02160, AT3G02220, AT3G02250, AT3G02270, AT3G02280, AT3G02300, AT3G02360,
AT3G02420, AT3G02500, AT3G02620, AT3G02645, AT3G02650, AT3G02690, AT3G02740, AT3G02750, AT3G02840, AT3G02910, AT3G02930, AT3G02960, AT3G03010, AT3G03070, AT3G03080, AT3G03130, AT3G03140, AT3G03170, AT3G03210, AT3G03240, AT3G03290, AT3G03360, AT3G03440, AT3G03560, AT3G03570,
AT3G03580, AT3G03610, AT3G03670, AT3G03726, AT3G03773, AT3G03776, AT3G03790, AT3G03870, AT3G03970, AT3G03980, AT3G04040, AT3G04050, AT3G04130, AT3G04210, AT3G04250, AT3G04310, AT3G04350, AT3G04445, AT3G04480, AT3G04500, AT3G04525, AT3G04590, AT3G04760, AT3G04820, AT3G04855,
AT3G05080, AT3G05110, AT3G05152, AT3G05170, AT3G05250, AT3G05320, AT3G05425, AT3G05470, AT3G05500, AT3G05540, AT3G05602, AT3G05610, AT3G05640, AT3G05675, AT3G05700, AT3G05770, AT3G05835, AT3G06019, AT3G06090, AT3G06130, AT3G06180, AT3G06280, AT3G06335, AT3G06410, AT3G06440,
AT3G06450, AT3G06455, AT3G06480, AT3G06530, AT3G06590, AT3G06600, AT3G06620, AT3G06630, AT3G06640, AT3G06670, AT3G06760, AT3G06778, AT3G06830, AT3G06840, AT3G06870, AT3G07010, AT3G07030, AT3G07090, AT3G07140, AT3G07150, AT3G07210, AT3G07250, AT3G07260, AT3G07273, AT3G07280,
AT3G07320, AT3G07350, AT3G07450, AT3G07460, AT3G07470, AT3G07480, AT3G07540, AT3G07568, AT3G07620, AT3G07660, AT3G07670, AT3G07690, AT3G07720, AT3G07760, AT3G07790, AT3G07810, AT3G07820, AT3G07840, AT3G07870, AT3G07890, AT3G07900, AT3G08030, AT3G08490, AT3G08600, AT3G08610,
AT3G08650, AT3G08660, AT3G08670, AT3G08680, AT3G08750, AT3G08790, AT3G08820, AT3G08880, AT3G08980, AT3G08990, AT3G09010, AT3G09020, AT3G09050, AT3G09085, AT3G09100, AT3G09180, AT3G09340, AT3G09360, AT3G09380, AT3G09450, AT3G09490, AT3G09500, AT3G09505, AT3G09580, AT3G09630,
AT3G09680, AT3G09850, AT3G09915, AT3G09925, AT3G09960, AT3G09975, AT3G10116, AT3G10120, AT3G10180, AT3G10185, AT3G10195, AT3G10200, AT3G10210, AT3G10320, AT3G10405, AT3G10430, AT3G10439, AT3G10460, AT3G10610, AT3G10750, AT3G10760, AT3G10770, AT3G10780, AT3G10820, AT3G10930,
AT3G10980, AT3G11060, AT3G11070, AT3G11120, AT3G11130, AT3G11180, AT3G11230, AT3G11350, AT3G11470, AT3G11591, AT3G11690, AT3G11760, AT3G11770, AT3G11773, AT3G11850, AT3G11880, AT3G11960, AT3G12020, AT3G12130, AT3G12180, AT3G12190, AT3G12320, AT3G12340, AT3G12350, AT3G12410,
AT3G12502, AT3G12545, AT3G12640, AT3G12835, AT3G12860, AT3G12915, AT3G12940, AT3G12965, AT3G13000, AT3G13010, AT3G13020, AT3G13030, AT3G13070, AT3G13120, AT3G13130, AT3G13150, AT3G13227, AT3G13240, AT3G13250, AT3G13260, AT3G13270, AT3G13430, AT3G13500, AT3G13590, AT3G13600,
AT3G13630, AT3G13680, AT3G13690, AT3G13740, AT3G13820, AT3G13845, AT3G13857, AT3G13898, AT3G13910, AT3G13965, AT3G13980, AT3G14030, AT3G14067, AT3G14120, AT3G14170, AT3G14172, AT3G14205, AT3G14240, AT3G14260, AT3G14280, AT3G14380, AT3G14431, AT3G14452, AT3G14460, AT3G14560,
AT3G14580, AT3G14595, AT3G14710, AT3G14780, AT3G14800, AT3G14890, AT3G14981, AT3G15040, AT3G15070, AT3G15120, AT3G15220, AT3G15240, AT3G15350, AT3G15351, AT3G15356, AT3G15410, AT3G15420, AT3G15470, AT3G15480, AT3G15530, AT3G15536, AT3G15590, AT3G15630, AT3G15680, AT3G15690,
AT3G15700, AT3G15710, AT3G15870, AT3G15930, AT3G15970, AT3G15980, AT3G16020, AT3G16070, AT3G16175, AT3G16190, AT3G16200, AT3G16210, AT3G16220, AT3G16230, AT3G16330, AT3G16432, AT3G16510, AT3G16530, AT3G16565, AT3G16590, AT3G16610, AT3G16650, AT3G16670, AT3G16712, AT3G16740,
AT3G16800, AT3G16840, AT3G16850, AT3G16851, AT3G16960, AT3G17020, AT3G17155, AT3G17190, AT3G17230, AT3G17340, AT3G17350, AT3G17365, AT3G17410, AT3G17480, AT3G17520, AT3G17540, AT3G17670, AT3G17740, AT3G17750, AT3G17800, AT3G17830, AT3G17900, AT3G18180, AT3G18210, AT3G18215,
AT3G18362, AT3G18530, AT3G18560, AT3G18570, AT3G18580, AT3G18620, AT3G18640, AT3G18720, AT3G18790, AT3G18840, AT3G18860, AT3G18870, AT3G18880, AT3G18900, AT3G18930, AT3G18950, AT3G19035, AT3G19055, AT3G19085, AT3G19184, AT3G19200, AT3G19240, AT3G19274, AT3G19300, AT3G19440,
AT3G19540, AT3G19550, AT3G19630, AT3G19663, AT3G19740, AT3G19780, AT3G19800, AT3G19850, AT3G19900, AT3G19910, AT3G19940, AT3G19970, AT3G19990, AT3G20015, AT3G20150, AT3G20155, AT3G20240, AT3G20260, AT3G20280, AT3G20300, AT3G20350, AT3G20360, AT3G20370, AT3G20380, AT3G20430,
AT3G20490, AT3G20530, AT3G20541, AT3G20620, AT3G20640, AT3G20966, AT3G20975, AT3G20978, AT3G20980, AT3G20990, AT3G21000, AT3G21080, AT3G21100, AT3G21215, AT3G21295, AT3G21300, AT3G21310, AT3G21360, AT3G21390, AT3G21480, AT3G21481, AT3G21540, AT3G21620, AT3G21660, AT3G21670,
AT3G21755, AT3G21770, AT3G21790, AT3G21810, AT3G21910, AT3G21945, AT3G21965, AT3G22040, AT3G22080, AT3G22104, AT3G22142, AT3G22160, AT3G22183, AT3G22250, AT3G22350, AT3G22410, AT3G22440, AT3G22660, AT3G22690, AT3G22723, AT3G22730, AT3G22750, AT3G22910, AT3G22945, AT3G22961,
AT3G22968, AT3G22970, AT3G22980, AT3G23020, AT3G23040, AT3G23080, AT3G23085, AT3G23170, AT3G23175, AT3G23245, AT3G23310, AT3G23330, AT3G23350, AT3G23370, AT3G23470, AT3G23550, AT3G23605, AT3G23645, AT3G23650, AT3G23690, AT3G23750, AT3G23770, AT3G23870, AT3G23900, AT3G23910,
AT3G24000, AT3G24070, AT3G24093, AT3G24110, AT3G24180, AT3G24200, AT3G24210, AT3G24240, AT3G24250, AT3G24420, AT3G24465, AT3G24510, AT3G24530, AT3G24570, AT3G24680, AT3G24715, AT3G24780, AT3G24820, AT3G24850, AT3G24860, AT3G25030, AT3G25200, AT3G25210, AT3G25233, AT3G25240,
AT3G25430, AT3G25450, AT3G25480, AT3G25485, AT3G25510, AT3G25550, AT3G25590, AT3G25597, AT3G25610, AT3G25630, AT3G25670, AT3G25700, AT3G25719, AT3G25750, AT3G25790, AT3G25795, AT3G25805, AT3G25855, AT3G25870, AT3G25950, AT3G25970, AT3G26040, AT3G26050, AT3G26100, AT3G26140,
AT3G26235, AT3G26240, AT3G26390, AT3G26430, AT3G26470, AT3G26486, AT3G26490, AT3G26510, AT3G26511, AT3G26550, AT3G26612, AT3G26730, AT3G26747, AT3G26820, AT3G26855, AT3G26880, AT3G26890, AT3G27025, AT3G27090, AT3G27150, AT3G27230, AT3G27320, AT3G27325, AT3G27330, AT3G27350,
AT3G27490, AT3G27550, AT3G27570, AT3G27680, AT3G27770, AT3G27831, AT3G27860, AT3G27870, AT3G27880, AT3G27884, AT3G27950, AT3G27965, AT3G27968, AT3G27970, AT3G27990, AT3G28190, AT3G28200, AT3G28243, AT3G28270, AT3G28315, AT3G28330, AT3G28350, AT3G28420, AT3G28430, AT3G28440,
AT3G28450, AT3G28570, AT3G28590, AT3G28600, AT3G28611, AT3G28650, AT3G28660, AT3G28680, AT3G28700, AT3G28705, AT3G28770, AT3G28850, AT3G28865, AT3G28923, AT3G28956, AT3G28990, AT3G29050, AT3G29150, AT3G29152, AT3G29170, AT3G29180, AT3G29185, AT3G29252, AT3G29265, AT3G29375,
AT3G29515, AT3G29520, AT3G29578, AT3G29615, AT3G29618, AT3G29620, AT3G29630, AT3G29633, AT3G29634, AT3G29638, AT3G29739, AT3G29767, AT3G29783, AT3G29791, AT3G29792, AT3G29797, AT3G29830, AT3G30110, AT3G30147, AT3G30160, AT3G30170, AT3G30187, AT3G30200, AT3G30213, AT3G30216,
AT3G30220, AT3G30230, AT3G30245, AT3G30320, AT3G30391, AT3G30393, AT3G30405, AT3G30415, AT3G30456, AT3G30705, AT3G30708, AT3G30715, AT3G30730, AT3G30733, AT3G30745, AT3G30778, AT3G30803, AT3G30814, AT3G30819, AT3G30834, AT3G30841, AT3G30843, AT3G30852, AT3G30867, AT3G30885,
AT3G31005, AT3G31023, AT3G31355, AT3G31402, AT3G31430, AT3G31470, AT3G31500, AT3G31720, AT3G31930, AT3G31960, AT3G31980, AT3G31990, AT3G32036, AT3G32040, AT3G32050, AT3G32090, AT3G32110, AT3G32112, AT3G32130, AT3G32180, AT3G32240, AT3G32270, AT3G32305, AT3G32383, AT3G32385,
AT3G32445, AT3G32455, AT3G32925, AT3G33009, AT3G33011, AT3G33035, AT3G33103, AT3G33112, AT3G33115, AT3G33530, AT3G33565, AT3G39935, AT3G42090, AT3G42100, AT3G42110, AT3G42148, AT3G42174, AT3G42178, AT3G42182, AT3G42186, AT3G42190, AT3G42206, AT3G42250, AT3G42300, AT3G42320,
AT3G42353, AT3G42390, AT3G42400, AT3G42420, AT3G42471, AT3G42475, AT3G42510, AT3G42545, AT3G42580, AT3G42590, AT3G42610, AT3G42622, AT3G42660, AT3G42680, AT3G42766, AT3G42770, AT3G42792, AT3G42796, AT3G42837, AT3G42886, AT3G42950, AT3G43080, AT3G43110, AT3G43120, AT3G43128,
AT3G43144, AT3G43158, AT3G43205, AT3G43291, AT3G43320, AT3G43330, AT3G43420, AT3G43425, AT3G43432, AT3G43436, AT3G43442, AT3G43447, AT3G43530, AT3G43546, AT3G43571, AT3G43575, AT3G43580, AT3G43622, AT3G43654, AT3G43730, AT3G43740, AT3G43832, AT3G43840, AT3G43850, AT3G43870,
AT3G43880, AT3G43900, AT3G43910, AT3G43930, AT3G43955, AT3G44000, AT3G44005, AT3G44035, AT3G44050, AT3G44090, AT3G44093, AT3G44175, AT3G44205, AT3G44235, AT3G44240, AT3G44261, AT3G44262, AT3G44274, AT3G44326, AT3G44330, AT3G44450, AT3G44510, AT3G44516, AT3G44570, AT3G44605,
AT3G44610, AT3G44620, AT3G44640, AT3G44670, AT3G44690, AT3G44704, AT3G44710, AT3G44713, AT3G44755, AT3G44760, AT3G44800, AT3G44805, AT3G44810, AT3G44820, AT3G44830, AT3G44935, AT3G44940, AT3G44955, AT3G44980, AT3G45090, AT3G45190, AT3G45200, AT3G45210, AT3G45220, AT3G45230,
AT3G45245, AT3G45252, AT3G45275, AT3G45400, AT3G45410, AT3G45430, AT3G45440, AT3G45460, AT3G45540, AT3G45660, AT3G45755, AT3G45770, AT3G45775, AT3G45790, AT3G45800, AT3G45810, AT3G45840, AT3G45851, AT3G45955, AT3G46070, AT3G46140, AT3G46160, AT3G46206, AT3G46350, AT3G46384,
AT3G46387, AT3G46390, AT3G46420, AT3G46540, AT3G46570, AT3G46600, AT3G46630, AT3G46666, AT3G46710, AT3G46770, AT3G46840, AT3G46850, AT3G46860, AT3G46911, AT3G46950, AT3G47070, AT3G47120, AT3G47130, AT3G47200, AT3G47210, AT3G47240, AT3G47341, AT3G47342, AT3G47550, AT3G47610,
AT3G47830, AT3G47910, AT3G47940, AT3G47980, AT3G48030, AT3G48060, AT3G48120, AT3G48185, AT3G48195, AT3G48235, AT3G48240, AT3G48275, AT3G48344, AT3G48400, AT3G48410, AT3G48425, AT3G48460, AT3G48480, AT3G48540, AT3G48550, AT3G48570, AT3G48660, AT3G48710, AT3G48840, AT3G48950,
AT3G48980, AT3G49000, AT3G49055, AT3G49060, AT3G49140, AT3G49162, AT3G49307, AT3G49330, AT3G49340, AT3G49350, AT3G49400, AT3G49480, AT3G49490, AT3G49510, AT3G49520, AT3G49540, AT3G49550, AT3G49551, AT3G49560, AT3G49630, AT3G49710, AT3G49725, AT3G49730, AT3G49744, AT3G49790,
AT3G49796, AT3G49800, AT3G49820, AT3G49890, AT3G49980, AT3G50022, AT3G50030, AT3G50040, AT3G50090, AT3G50130, AT3G50140, AT3G50200, AT3G50210, AT3G50320, AT3G50337, AT3G50370, AT3G50376, AT3G50380, AT3G50490, AT3G50550, AT3G50570, AT3G50590, AT3G50610, AT3G50620, AT3G50640,
AT3G50680, AT3G50710, AT3G50755, AT3G50800, AT3G50835, AT3G50860, AT3G50900, AT3G50925, AT3G51020, AT3G51070, AT3G51075, AT3G51110, AT3G51120, AT3G51140, AT3G51150, AT3G51180, AT3G51190, AT3G51250, AT3G51280, AT3G51290, AT3G51330, AT3G51340, AT3G51400, AT3G51410, AT3G51500,
AT3G51510, AT3G51620, AT3G51636, AT3G51670, AT3G51700, AT3G51720, AT3G51930, AT3G51950, AT3G51990, AT3G52003, AT3G52050, AT3G52210, AT3G52302, AT3G52345, AT3G52460, AT3G52480, AT3G52490, AT3G52500, AT3G52527, AT3G52530, AT3G52561, AT3G52570, AT3G52690, AT3G52705, AT3G52740,
AT3G52830, AT3G52870, AT3G52920, AT3G52980, AT3G52990, AT3G53010, AT3G53065, AT3G53100, AT3G53294, AT3G53310, AT3G53360, AT3G53365, AT3G53400, AT3G53402, AT3G53430, AT3G53440, AT3G53470, AT3G53560, AT3G53580, AT3G53611, AT3G53630, AT3G53640, AT3G53680, AT3G53810, AT3G53820,
AT3G53840, AT3G53950, AT3G53960, AT3G54040, AT3G54160, AT3G54190, AT3G54470, AT3G54680, AT3G54740, AT3G54750, AT3G54780, AT3G54790, AT3G54802, AT3G54830, AT3G54880, AT3G54930, AT3G55020, AT3G55050, AT3G55230, AT3G55350, AT3G55420, AT3G55550, AT3G55600, AT3G55605, AT3G55665,
AT3G55700, AT3G55710, AT3G55780, AT3G55790, AT3G55840, AT3G55870, AT3G55960, AT3G56120, AT3G56140, AT3G56160, AT3G56180, AT3G56200, AT3G56275, AT3G56277, AT3G56320, AT3G56420, AT3G56510, AT3G56570, AT3G56590, AT3G56760, AT3G56770, AT3G56790, AT3G56870, AT3G56930, AT3G57010,
AT3G57060, AT3G57120, AT3G57157, AT3G57160, AT3G57170, AT3G57310, AT3G57350, AT3G57460, AT3G57470, AT3G57500, AT3G57580, AT3G57620, AT3G57630, AT3G57640, AT3G57680, AT3G57720, AT3G57730, AT3G57750, AT3G57780, AT3G57785, AT3G57820, AT3G57840, AT3G57880, AT3G57890, AT3G57950,
AT3G57970, AT3G57980, AT3G58060, AT3G58080, AT3G58090, AT3G58110, AT3G58130, AT3G58140, AT3G58165, AT3G58220, AT3G58230, AT3G58320, AT3G58380, AT3G58400, AT3G58410, AT3G58420, AT3G58430, AT3G58450, AT3G58480, AT3G58530, AT3G58550, AT3G58590, AT3G58640, AT3G58660, AT3G58690,
AT3G58730, AT3G58770, AT3G58800, AT3G58830, AT3G58860, AT3G58900, AT3G58980, AT3G59040, AT3G59110, AT3G59180, AT3G59190, AT3G59210, AT3G59230, AT3G59250, AT3G59260, AT3G59270, AT3G59290, AT3G59300, AT3G59350, AT3G59390, AT3G59415, AT3G59440, AT3G59450, AT3G59480, AT3G59490,
AT3G59570, AT3G59590, AT3G59620, AT3G59630, AT3G59650, AT3G59660, AT3G59670, AT3G59730, AT3G59845, AT3G59910, AT3G59980, AT3G60060, AT3G60070, AT3G60075, AT3G60080, AT3G60200, AT3G60260, AT3G60270, AT3G60300, AT3G60340, AT3G60410, AT3G60420, AT3G60490, AT3G60520, AT3G60540,
AT3G60580, AT3G60750, AT3G60760, AT3G60770, AT3G60790, AT3G60860, AT3G60910, AT3G60920, AT3G60961, AT3G60980, AT3G61028, AT3G61111, AT3G61280, AT3G61300, AT3G61410, AT3G61490, AT3G61670, AT3G61680, AT3G61690, AT3G61750, AT3G61763, AT3G61790, AT3G61810, AT3G61825, AT3G61826,
AT3G61900, AT3G61962, AT3G61980, AT3G62010, AT3G62060, AT3G62080, AT3G62110, AT3G62260, AT3G62310, AT3G62320, AT3G62350, AT3G62370, AT3G62380, AT3G62422, AT3G62430, AT3G62455, AT3G62520, AT3G62530, AT3G62590, AT3G62640, AT3G62650, AT3G62850, AT3G62930, AT3G62940, AT3G63095,
AT3G63210, AT3G63230, AT3G63233, AT3G63240, AT3G63320, AT3G63400, AT4G00250, AT4G00270, AT4G00300, AT4G00305, AT4G00320, AT4G00390, AT4G00420, AT4G00500, AT4G00525, AT4G00585, AT4G00590, AT4G00750, AT4G00752, AT4G00755, AT4G00780, AT4G00895, AT4G00905, AT4G00920, AT4G00940,
AT4G00990, AT4G01023, AT4G01140, AT4G01150, AT4G01210, AT4G01328, AT4G01400, AT4G01455, AT4G01490, AT4G01505, AT4G01516, AT4G01530, AT4G01535, AT4G01570, AT4G01575, AT4G01580, AT4G01640, AT4G01740, AT4G01790, AT4G01860, AT4G01865, AT4G01870, AT4G01883, AT4G01975, AT4G02000,
AT4G02030, AT4G02090, AT4G02100, AT4G02180, AT4G02200, AT4G02210, AT4G02320, AT4G02480, AT4G02580, AT4G02610, AT4G02655, AT4G02660, AT4G02720, AT4G02800, AT4G02820, AT4G02840, AT4G02860, AT4G02870, AT4G02910, AT4G03010, AT4G03020, AT4G03030, AT4G03063, AT4G03100, AT4G03120,
AT4G03140, AT4G03200, AT4G03220, AT4G03230, AT4G03260, AT4G03376, AT4G03380, AT4G03405, AT4G03420, AT4G03440, AT4G03450, AT4G03470, AT4G03480, AT4G03505, AT4G03565, AT4G03570, AT4G03580, AT4G03610, AT4G03640, AT4G03680, AT4G03695, AT4G03720, AT4G03740, AT4G03800, AT4G03811,
AT4G03824, AT4G03827, AT4G03900, AT4G03945, AT4G03965, AT4G04100, AT4G04110, AT4G04120, AT4G04293, AT4G04296, AT4G04300, AT4G04315, AT4G04340, AT4G04360, AT4G04390, AT4G04407, AT4G04460, AT4G04480, AT4G04520, AT4G04545, AT4G04630, AT4G04660, AT4G04690, AT4G04693, AT4G04730,
AT4G04745, AT4G04960, AT4G04972, AT4G04990, AT4G05060, AT4G05145, AT4G05160, AT4G05260, AT4G05310, AT4G05340, AT4G05380, AT4G05430, AT4G05497, AT4G05581, AT4G05582, AT4G05584, AT4G05585, AT4G05587, AT4G05620, AT4G05631, AT4G06491, AT4G06498, AT4G06521, AT4G06525, AT4G06530,
AT4G06538, AT4G06547, AT4G06548, AT4G06549, AT4G06552, AT4G06584, AT4G06590, AT4G06593, AT4G06595, AT4G06596, AT4G06608, AT4G06609, AT4G06619, AT4G06632, AT4G06635, AT4G06646, AT4G06670, AT4G06674, AT4G06676, AT4G06678, AT4G06692, AT4G06748, AT4G06750, AT4G07330, AT4G07336,
AT4G07339, AT4G07415, AT4G07430, AT4G07460, AT4G07470, AT4G07495, AT4G07510, AT4G07580, AT4G07583, AT4G07600, AT4G07662, AT4G07675, AT4G07720, AT4G07740, AT4G07742, AT4G07770, AT4G07786, AT4G07790, AT4G07803, AT4G07806, AT4G07862, AT4G07915, AT4G07920, AT4G07932, AT4G07936,
AT4G07938, AT4G07940, AT4G07945, AT4G08020, AT4G08032, AT4G08050, AT4G08056, AT4G08093, AT4G08096, AT4G08101, AT4G08109, AT4G08110, AT4G08134, AT4G08135, AT4G08136, AT4G08145, AT4G08170, AT4G08200, AT4G08230, AT4G08240, AT4G08336, AT4G08340, AT4G08345, AT4G08347, AT4G08360,
AT4G08406, AT4G08430, AT4G08450, AT4G08460, AT4G08490, AT4G08530, AT4G08540, AT4G08550, AT4G08570, AT4G08598, AT4G08645, AT4G08680, AT4G08692, AT4G08710, AT4G08765, AT4G08780, AT4G08830, AT4G08850, AT4G08868, AT4G08869, AT4G08875, AT4G08910, AT4G08945, AT4G08949, AT4G08960,
AT4G08967, AT4G09060, AT4G09160, AT4G09190, AT4G09300, AT4G09360, AT4G09370, AT4G09420, AT4G09430, AT4G09432, AT4G09440, AT4G09520, AT4G09580, AT4G09630, AT4G09660, AT4G09760, AT4G09810, AT4G09870, AT4G09890, AT4G09940, AT4G09950, AT4G09970, AT4G10060, AT4G10070, AT4G10080
